# abolished mitotic spindle elongation during anaphase B

Organism: Schizosaccharomyces pombe
Source: PomBase single-locus phenotype annotations

A cellular process phenotype observed in the vegetative growth phase of the life cycle in which mitotic spindle elongation does not occur during anaphase B. Normally, the spindle elongates immediately following assembly during prophase, remains at a static length during metaphase and anaphase A, and elongates further during anaphase B.

Genes whose perturbation gives this phenotype (4):
- mis6 (centromere connector protein mis6): mis6-302 (amino_acid_mutation, Not assayed or wild type, microscopy) PMID:25375240
- peg1 (CLASP family microtubule-associated protein): cls1-28 (amino_acid_mutation, Not assayed or wild type, cell growth assay) PMID:31615768
- bir1 (survivin Bir1): bir1delta (deletion, cell growth assay) PMID:10468581
- mis4 (adherin Mis4): mis4-242 (amino_acid_mutation, Not assayed or wild type, microscopy) PMID:10398680; mis4-242 (amino_acid_mutation, Not assayed or wild type, microscopy) PMID:11882285

Further genes annotated to more specific terms (1):
mis19

Identifier: FYPO:0006174
Synonyms: abolished mitotic spindle extension during anaphase B; abolished spindle elongation during mitotic anaphase B; mitotic spindle elongation abolished during anaphase B; mitotic spindle elongation abolished during anaphase B during vegetative growth
Parent terms: is a abolished mitotic spindle elongation
Child terms with annotated genes: mitotic spindle collapse without elongation during anaphase B (2)
